# Retinal vascular tortuosity

Organism: Homo sapiens
Source: Human Phenotype Ontology gene annotations

An increased number of twists and turns of the retinal blood vessels. This can affect either arteries, veins or both.

Genes with this phenotype in their diseases (29):
- ANTXR1 (ANTXR cell adhesion molecule 1): GAPO syndrome (OMIM:230740, 3/4)
- CENPF (centromere protein F): Stromme syndrome (OMIM:243605)
- COL4A1 (collagen type IV alpha 1 chain): HANAC syndrome (ORPHA:73229, very frequent)
- DGCR2 (DiGeorge syndrome critical region gene 2): velocardiofacial syndrome (OMIM:192430)
- DGCR6 (DiGeorge syndrome critical region gene 6): velocardiofacial syndrome (OMIM:192430)
- DGCR8 (DGCR8 microprocessor complex subunit): velocardiofacial syndrome (OMIM:192430)
- DNAJC30 (DnaJ heat shock protein family (Hsp40) member C30): Leber hereditary optic neuropathy (ORPHA:104, frequent)
- DOT1L (DOT1 like histone lysine methyltransferase): Nil-Deshwar neurodevelopmental syndrome (OMIM:621265, 1/9)
- EMILIN1 (elastin microfibril interfacer 1): arterial tortuosity-bone fragility syndrome (OMIM:620908, 2/3)
- ESS2 (ess-2 spliceosome associated protein): velocardiofacial syndrome (OMIM:192430)
- ETHE1 (ETHE1 persulfide dioxygenase): Ethylmalonic encephalopathy (ORPHA:51188, frequent)
- IFT172 (intraflagellar transport 172): Bardet-Biedl syndrome 20 (OMIM:619471, 1/1)
- LAMB2 (laminin subunit beta 2): Pierson syndrome (OMIM:609049, 1/4)
- MT-ATP6 (mitochondrially encoded ATP synthase 6): Leber hereditary optic neuropathy (ORPHA:104, frequent)
- MT-CO1 (mitochondrially encoded cytochrome c oxidase I): Leber hereditary optic neuropathy (ORPHA:104, frequent)
- MT-CO3 (mitochondrially encoded cytochrome c oxidase III): Leber hereditary optic neuropathy (ORPHA:104, frequent)
- MT-CYB (mitochondrially encoded cytochrome b): Leber hereditary optic neuropathy (ORPHA:104, frequent)
- MT-ND1 (mitochondrially encoded NADH dehydrogenase 1): Leber hereditary optic neuropathy (ORPHA:104, frequent)
- MT-ND2 (mitochondrially encoded NADH dehydrogenase 2): Leber hereditary optic neuropathy (ORPHA:104, frequent)
- MT-ND4 (mitochondrially encoded NADH dehydrogenase 4): Leber hereditary optic neuropathy (ORPHA:104, frequent)
- MT-ND4L (mitochondrially encoded NADH 4L dehydrogenase): Leber hereditary optic neuropathy (ORPHA:104, frequent)
- MT-ND5 (mitochondrially encoded NADH dehydrogenase 5): Leber hereditary optic neuropathy (ORPHA:104, frequent)
- MT-ND6 (mitochondrially encoded NADH dehydrogenase 6): Leber hereditary optic neuropathy (ORPHA:104, frequent)
- NDP (norrin cystine knot growth factor NDP): exudative vitreoretinopathy 2, X-linked (OMIM:305390, 1/4)
- NDUFS2 (NADH:ubiquinone oxidoreductase core subunit S2): Leber hereditary optic neuropathy (ORPHA:104, frequent)
- PAX6 (paired box 6): aniridia 1 (OMIM:106210, 1/1)
- SELENOI (selenoprotein I): spastic paraplegia 81, autosomal recessive (OMIM:618768, 2/4)
- TBX1 (T-box transcription factor 1): velocardiofacial syndrome (OMIM:192430)
- WT1 (WT1 transcription factor): aniridia 1 (OMIM:106210, 1/1)

Further genes annotated to more specific terms (30):
- UFD1 (ubiquitin recognition factor in ER associated degradation 1)
- VPS37D (VPS37D subunit of ESCRT-I)
- LRP5 (LDL receptor related protein 5)
- RREB1 (ras responsive element binding protein 1)
- FZD4 (frizzled class receptor 4)
- NCF1 (neutrophil cytosolic factor 1)
- MLXIPL (MLX interacting protein like)
- GP1BB (glycoprotein Ib platelet subunit beta)
- ELN (elastin)
- BAZ1B (bromodomain adjacent to zinc finger domain 1B)
- BUD23 (BUD23 rRNA methyltransferase and ribosome maturation factor)
- SEC24C (SEC24 homolog C, COPII component)
- HIRA (histone cell cycle regulator)
- RFC2 (replication factor C subunit 2)
- GTF2IRD1 (GTF2I repeat domain containing 1)
- EIF4H (eukaryotic translation initiation factor 4H)
- ARVCF (ARVCF delta catenin family member)
- NEK1 (NIMA related kinase 1)
- GTF2IRD2 (GTF2I repeat domain containing 2)
- TMEM270 (transmembrane protein 270)
- METTL27 (methyltransferase like 27)
- CLIP2 (CAP-Gly domain containing linker protein 2)
- LIMK1 (LIM domain kinase 1)
- GTF2I (general transcription factor IIi)
- JMJD1C (jumonji domain containing 1C)
- TBL2 (transducin beta like 2)
- FKBP6 (FKBP prolyl isomerase family member 6 (inactive))
- STX1A (syntaxin 1A)
- COMT (catechol-O-methyltransferase)
- ESAM (endothelial cell adhesion molecule)

Identifier: HP:0012841
Synonyms: Tortuous retinal vessels
Parent terms: is a Abnormal retinal vascular morphology
Child terms with annotated genes: Retinal arterial tortuosity (13); Retinal arteriolar tortuosity (33)
